double-stranded DNA 3'-5' DNA exonuclease activity
Caenorhabditis elegans, Gene Ontology annotations

Catalysis of the sequential cleavage of mononucleotides from a free 3' terminus of a double-stranded DNA molecule.

Identifier: GO:0008311
Synonyms: double-stranded DNA 3'-5' exodeoxyribonuclease activity
Parent terms: is a 3'-5'-DNA exonuclease activity; is a double-stranded DNA exodeoxyribonuclease activity
Aspect: molecular function
Evidence codes: IBA biological aspect of ancestor; IDA direct assay; IEA electronic annotation; ISS sequence or structural similarity

Genes annotated directly (3):
- apn-1 (Apurinic-apyrimidinic endonuclease): enables, IDA PMID:22819077
- exo-3 (DNA-(apurinic or apyrimidinic site) endonuclease;exodeoxyribonuclease III): enables, IEA; IBA
- mrt-2 (Cell cycle checkpoint protein RAD1 homolog mrt-2): enables, IEA; ISS
